Organism: Homo sapiens
Source: GenCC gene-disease validity submissions

Genes (1):
- RIPK4 (receptor interacting serine/threonine kinase 4): supportive (autosomal recessive, Orphanet) PMID:22197488 PMID:22197489; definitive (autosomal recessive, G2P) PMID:15264293 PMID:22197488; strong (autosomal recessive, PanelApp Australia) PMID:22197488 PMID:22197489

Disease: Bartsocas-Papas syndrome 1
Identifier: MONDO:0009901
